# HDAC3

Organism: Homo sapiens
Source: miEAA, NPInter mature

microRNAs (17):
- hsa-miR-382-5p
- hsa-miR-503-3p
- hsa-miR-144-3p
- hsa-miR-371a-3p
- hsa-miR-199b-5p
- hsa-miR-1306-3p
- hsa-miR-376b-3p
- hsa-miR-376a-3p
- hsa-miR-877-3p
- hsa-miR-668-3p
- hsa-miR-3129-5p
- hsa-miR-324-3p
- hsa-miR-490-3p
- hsa-miR-27b-3p
- hsa-miR-543
- hsa-miR-199a-5p
- hsa-miR-758-3p
